Organism: Homo sapiens
Source: MSigDB 2026.2.Hs, GO biological process

Members (20):
- AMOTL2 (angiomotin like 2)
- RILPL1 (Rab interacting lysosomal protein like 1)
- SIPA1L3 (signal induced proliferation associated 1 like 3)
- RILPL2 (Rab interacting lysosomal protein like 2)
- RAB25 (RAB25, member RAS oncogene family)
- PKHD1 (PKHD1 ciliary IPT domain containing fibrocystin/polyductin)
- LUZP1 (leucine zipper protein 1)
- STC1 (stanniocalcin 1)
- VSIG1 (V-set and immunoglobulin domain containing 1)
- SPINT2 (serine peptidase inhibitor, Kunitz type 2)
- COL18A1 (collagen type XVIII alpha 1 chain)
- DACT2 (dishevelled binding antagonist of beta catenin 2)
- POF1B (POF1B actin binding protein)
- CCDC88C (coiled-coil and HOOK domain protein 88C)
- GRHL2 (grainyhead like transcription factor 2)
- ADAM7 (ADAM metallopeptidase domain 7)
- CLDN3 (claudin 3)
- CDH5 (cadherin 5)
- MAGI1 (membrane associated guanylate kinase, WW and PDZ domain containing 1)
- MET (MET proto-oncogene, receptor tyrosine kinase)

Set: GOBP_EPITHELIAL_CELL_MORPHOGENESIS
epithelial cell morphogenesis
Exact source: GO:0003382
